Set: node of ranvier
Species: Homo sapiens
Database: Harmonizome dataset GO Cellular Component Annotations
Description: An axon part that is a gap in the myelin where voltage-gated sodium channels cluster and saltatory conduction is executed. (Gene Ontology, GO_0033268)
Link: http://amigo.geneontology.org/amigo/term/GO:0033268
Set type: cellular component
Association: gene-cellular component associations from curated gene annotations
Measurement: association by literature curation

Genes (16):
- ANK3 (ankyrin 3)
- BIN1 (bridging integrator 1)
- CDH1 (cadherin 1)
- CNTN2 (contactin 2)
- DAG1 (dystroglycan 1)
- DLG1 (discs large MAGUK scaffold protein 1)
- KCNQ2 (potassium voltage-gated channel subfamily Q member 2)
- KCNQ3 (potassium voltage-gated channel subfamily Q member 3)
- MYOC (myocilin)
- NFASC (neurofascin)
- SCN1A (sodium voltage-gated channel alpha subunit 1)
- SCN1B (sodium voltage-gated channel beta subunit 1)
- SCN2A (sodium voltage-gated channel alpha subunit 2)
- SCN8A (sodium voltage-gated channel alpha subunit 8)
- SPOCK1 (SPARC (osteonectin), cwcv and kazal like domains proteoglycan 1)
- SPTBN4 (spectrin beta, non-erythrocytic 4)
